organism hypersensitive interstrand cross link agents
Caenorhabditis elegans, WormBase phenotype annotations

Animals exhibit increased sensitivity to interstrand cross-linking agents, such as HN2 (nitrogen mustard) and CDDP (cisplatin) compared to control. In C. elegans, increased sensitivity to these agents is often observed as a decrease in survival compared to control animals after exposure to the agent.

Identifier: WBPhenotype:0001796
Parent terms: is a organism stress response variant

Genes whose perturbation gives this phenotype (8):
- atm-1 (Serine/threonine-protein kinase ATM): (allele) WBPaper00055089
- brc-1 (Breast cancer type 1 susceptibility protein homolog;RING-type E3 ubiquitin transferase BRCA1): (allele) WBPaper00031868
- fcd-2 (FANCD2): (allele) WBPaper00031868
- fnci-1 (FANCI helical domain-containing protein): (allele) WBPaper00035602
- fncm-1 (FANCM (Fanconi anemia complex component M) homolog): (allele) WBPaper00035602
- helq-1 (Helicase POLQ-like): (allele) WBPaper00031868
- polq-1 (DNA polymerase theta): (allele) WBPaper00031868
- vha-10 (putative V-type proton ATPase subunit G): (RNAi) WBPaper00054080
